Organism: Xenopus laevis
Source: Gene Ontology annotations
Aspect: cellular component
Evidence codes: ISS sequence or structural similarity

Genes annotated directly: located in, ISS (4):
- sacm1l.L (SAC1 like phosphatidylinositide phosphatase L homeolog)
- esyt2.L (extended synaptotagmin-like protein 2 L homeolog)
- esyt2.S (extended synaptotagmin-like protein 2 S homeolog)
- saraf.S (store-operated calcium entry-associated regulatory factor S homeolog)

GO term: endoplasmic reticulum-plasma membrane contact site
A contact site between the endoplasmic reticulum membrane and the plasma membrane, structured by bridging complexes.
Identifier: GO:0140268
Synonyms: endoplasmic reticulum-plasma membrane contact junction; EPCS; ER-plasma membrane contact site; ER-PM contact site
Parent terms: is a organelle membrane contact site
